Phenotype: Abnormal renal morphology
Species: Homo sapiens
Database: Human Phenotype Ontology gene annotations
Description: Any structural anomaly of the kidney.
Identifier: HP:0012210
Synonyms: Abnormal kidney morphology; Abnormally shaped kidney; Kidney malformation; Kidney structure issue; Renal malformation; Structural anomalies of the renal tract
Parent terms: is a Abnormality of the kidney
Child terms with annotated genes: Renal duplication (51); Enlarged kidney (49); Renal cyst (296); Renal dysplasia (78); Nephrocalcinosis (108); Kidney stone (151); Renal steatosis (11); Renal amyloidosis (11); Renal malrotation (8); Abnormal renal collecting system morphology (33); Renal hypoplasia/aplasia (370); Nephrosclerosis (1); Abnormal renal pelvis morphology (320); Abnormal renal cortex morphology (261); Abnormal renal calyx morphology (8); Abnormal nephron morphology (280); Renal atrophy (7); Renal fibrosis (16); Abnormal renal interstitial morphology (66); Renal necrosis (5); Abnormal renal echogenicity (46); Abnormal renal vascular morphology (31); Abnormal localization of kidney (246); Nephrogenic rest (2); Abnormal renal medulla morphology (61)
Further genes annotated only to more specific terms: 1157

Genes with this phenotype in their diseases (40):
- ADGRG2 (adhesion G protein-coupled receptor G2): Congenital bilateral absence of vas deferens (ORPHA:48, occasional)
- BRCA1 (BRCA1 DNA repair associated): Fanconi anemia (ORPHA:84, frequent)
- BRCA2 (BRCA2 DNA repair associated): Fanconi anemia (ORPHA:84, frequent)
- BRIP1 (BRCA1 interacting DNA helicase 1): Fanconi anemia (ORPHA:84, frequent)
- CFTR (CF transmembrane conductance regulator): Congenital bilateral absence of vas deferens (ORPHA:48, occasional)
- DACT1 (dishevelled binding antagonist of beta catenin 1): Townes-Brocks syndrome (ORPHA:857, occasional)
- ELN (elastin): Williams-Beuren syndrome (OMIM:194050, frequent)
- ERCC4 (ERCC excision repair 4, endonuclease catalytic subunit): Fanconi anemia (ORPHA:84, frequent)
- FAAP100 (FA core complex associated protein 100): Fanconi anemia (ORPHA:84, frequent)
- FANCA (FA complementation group A): Fanconi anemia (ORPHA:84, frequent); Fanconi anemia complementation group A (OMIM:227650)
- FANCB (FA complementation group B): Fanconi anemia (ORPHA:84, frequent)
- FANCC (FA complementation group C): Fanconi anemia (ORPHA:84, frequent)
- FANCD2 (FA complementation group D2): Fanconi anemia (ORPHA:84, frequent)
- FANCE (FA complementation group E): Fanconi anemia (ORPHA:84, frequent)
- FANCF (FA complementation group F): Fanconi anemia (ORPHA:84, frequent)
- FANCG (FA complementation group G): Fanconi anemia (ORPHA:84, frequent)
- FANCI (FA complementation group I): Fanconi anemia (ORPHA:84, frequent); Fanconi anemia complementation group I (OMIM:609053, occasional)
- FANCL (FA complementation group L): Fanconi anemia (ORPHA:84, frequent)
- FANCM (FA complementation group M): Fanconi anemia (ORPHA:84, frequent)
- FGFR2 (fibroblast growth factor receptor 2): Antley-Bixler syndrome without genital anomalies or disordered steroidogenesis (OMIM:207410)
- FLCN (folliculin): Potocki-Lupski syndrome (OMIM:610883)
- GLMN (glomulin): Glomuvenous malformation (ORPHA:83454, very rare)
- HNF1B (HNF1 homeobox B): renal cysts and diabetes syndrome (OMIM:137920, 2/23)
- MAD2L2 (mitotic arrest deficient 2 like 2): Fanconi anemia (ORPHA:84, frequent)
- MLXIPL (MLX interacting protein like): Williams-Beuren syndrome (OMIM:194050, frequent)
- NF1 (neurofibromin 1): Neurofibromatosis type 1 due to NF1 mutation or intragenic deletion (ORPHA:363700, occasional)
- PACS1 (phosphofurin acidic cluster sorting protein 1): Schuurs-Hoeijmakers syndrome (ORPHA:329224, occasional)
- PAH (phenylalanine hydroxylase): Maternal phenylketonuria syndrome (ORPHA:2209, very rare)
- PALB2 (partner and localizer of BRCA2): Fanconi anemia (ORPHA:84, frequent)
- PIGV (phosphatidylinositol glycan anchor biosynthesis class V): hyperphosphatasia with impaired intellectual development syndrome 1 (OMIM:239300)
- POR (cytochrome p450 oxidoreductase): Antley-Bixler syndrome without genital anomalies or disordered steroidogenesis (OMIM:207410)
- RAD51 (RAD51 recombinase): Fanconi anemia (ORPHA:84, frequent)
- RAD51C (RAD51 paralog C): Fanconi anemia (ORPHA:84, frequent)
- RAI1 (retinoic acid induced 1): Smith-Magenis syndrome (OMIM:182290); Potocki-Lupski syndrome (OMIM:610883); PMP22-RAI1 contiguous gene duplication syndrome (ORPHA:477817, frequent)
- RFWD3 (ring finger and WD repeat domain 3): Fanconi anemia (ORPHA:84, frequent)
- SALL1 (spalt like transcription factor 1): Townes-Brocks syndrome (ORPHA:857, occasional)
- SLC35A2 (solute carrier family 35 member A2): SLC35A2-CDG (ORPHA:356961, very rare)
- SLX4 (SLX4 structure-specific endonuclease subunit): Fanconi anemia (ORPHA:84, frequent)
- UBE2T (ubiquitin conjugating enzyme E2 T): Fanconi anemia (ORPHA:84, frequent)
- XRCC2 (X-ray repair cross complementing 2): Fanconi anemia (ORPHA:84, frequent)

Genes in whose patients this phenotype was looked for and not seen (4):
- BBS2 : retinitis pigmentosa 74 (OMIM:616562, 0/9)
- SMC3 : Cornelia de Lange syndrome 3 (OMIM:610759, 0/1)
- CPLANE1 : Joubert syndrome 17 (OMIM:614615, 0/7)
- FBXO22 : Tayoun-Maawali syndrome (OMIM:621184, 0/10)
